Organism: Canis lupus familiaris
Source: Gene Ontology annotations
Aspect: biological process
Evidence codes: IEA electronic annotation

Genes annotated directly (1):
- DGAT2 (diacylglycerol O-acyltransferase 2): involved in, IEA

GO term: fat pad development
The progression of a fat pad from its initial formation to its mature structure. A fat pad is an accumulation of adipose tissue.
Identifier: GO:0060613
Parent terms: is a adipose tissue development
